Spinal Cord Compression
Rattus norvegicus, Rat Genome Database disease ontology annotations

Acute and chronic conditions characterized by external mechanical compression of the SPINAL CORD due to extramedullary neoplasm; EPIDURAL ABSCESS; SPINAL FRACTURES; bony deformities of the vertebral bodies; and other conditions. Clinical manifestations vary with the anatomic site of the lesion and may include localized pain, weakness, sensory loss, incontinence, and impotence.

Identifier: DOID:9001553
Synonyms: compressive myelopathy; Conus Medullaris Syndrome; Conus Medullaris Syndromes; Extramedullary Spinal Cord Compression; spinal cord compressions
Parent terms: is a Spinal Cord Injuries
Evidence codes: IEP expression pattern; IMP mutant phenotype; ISO sequence orthology

Genes annotated directly (26):
- Hmgcs1 (3-hydroxy-3-methylglutaryl-CoA synthase 1): IEP PMID:20399821
- Hspa4 (heat shock protein family A (Hsp70) member 4): ISO PMID:21787762
- Fis1 (fission, mitochondrial 1): treatment, IEP PMID:25595990
- Tnfrsf1a (TNF receptor superfamily member 1A): IEP PMID:21224756
- Ccl2 (C-C motif chemokine ligand 2): IEP PMID:15855648; ISO from CTD PMID:15135227
- Itgam (integrin subunit alpha M): treatment, IEP PMID:19457130
- L1cam (L1 cell adhesion molecule): ISO PMID:21671795
- Nos3 (nitric oxide synthase 3): treatment, IEP PMID:29323048
- Mir17 (microRNA 17): treatment, IMP PMID:31115018
- Epor (erythropoietin receptor): IEP PMID:15792521
- Tnfrsf1b (TNF receptor superfamily member 1B): IEP PMID:21224756; ISO PMID:21224756
- Faslg (Fas ligand): ISO PMID:21490053 | treatment, ISO PMID:21490053
- Plat (plasminogen activator, tissue type): ISO from CTD PMID:12227717
- Il6 (interleukin 6): IEP PMID:30327453
- Tnf (tumor necrosis factor): ISO from CTD PMID:15135227
- Egr1 (early growth response 1): IEP PMID:20675054
- Fgf2 (fibroblast growth factor 2): IEP PMID:17244329
- Cd163 (CD163 molecule): disease progression, IEP PMID:23775900
- Chst14 (carbohydrate sulfotransferase 14): exacerbates, ISO PMID:26586562
- Mt2 (metallothionein 2): ISO PMID:15592854
- Epo (erythropoietin): IEP PMID:15792521
- Fas (Fas cell surface death receptor): ISO PMID:16202410; ISO PMID:21490053 | treatment, ISO PMID:16689665
- Amigo3 (adhesion molecule with Ig like domain 3): IEP PMID:23613963
- Adamts13 (ADAM metallopeptidase with thrombospondin type 1 motif, 13): IEP PMID:22425718
- Fgfr2 (fibroblast growth factor receptor 2): IEP PMID:28981091
- Elane (elastase, neutrophil expressed): treatment, IMP PMID:9675307
